Organism: Homo sapiens
Source: DGIdb

Targets (5):
- EHMT2 (euchromatic histone lysine methyltransferase 2): DTC
- POLB (DNA polymerase beta): DTC
- MPHOSPH8 (M-phase phosphoprotein 8): DTC
- AR (androgen receptor): DTC
- CYP3A4 (cytochrome P450 family 3 subfamily A member 4): DTC

Compound: DEQUALINIUM CHLORIDE
